ABF1 (DNA-binding protein ABF1)
Saccharomyces cerevisiae, UniBind robust binding sites

Method: ChIP-seq peaks with a well-placed motif match, within 500 bases of a transcription start site

Genes with a site, most supported first (507):
ACS1 YAL042C-A ERV46 PTA1 PMT2 EFB1 SSA1 YAR035C-A SCS22 PRX1 ECM13 YBL044W PRE7 MRPL16 URA7 HEK2 RIB1 SCT1 IPP1 CDS1 RKM3 YBR051W SLM4 SEC18 FES1
VID24 SND3 CMD1 YBR109W-A ALG1 OPY1 YBR197C SDS24 PCS60 YBR223W-A LSR1 SSH1 YBR284W BSD2 VBA2 MIC10 PRD1 EMC1 YCL046W RRP7 ADP1 RRP43 RBK1 THR4 TUP1
YCR085W YDL221W FMP45 GDH2 NHP2 CWC2 RBS1 UFD2 STE7 YDL159W-A DHH1 RPN5 NOP14 CCT4 YDL144C LYS21 HNT1 UBP1 RPP1A BDF2 YDL071C YET3 TSR1 SIT4 MPS1
RPN4 NOP1 TSC13 YDL012C NTH1 YRB1 SNR47 YDR094W YDR095C MKC7 TAF12 CCT6 UME6 MSS4 YDR222W RTN1 LYS4 AKR1 PEX10 HEL2 DPP1 HDA2 MHR1 TFB1 SSF2
YSP2 YDR327W PEX3 UBX5 FCF1 YDR340W YNCD0024C PAL1 SEM1 YNCD0026W ESF1 YDR365W-A YDR365W-B EFT2 NCB2 UTP5 ADE8 SIZ1 STE14 SIP1 CYM1 YDR431W NPL3 GUK1 YDR455C
NHX1 STP1 SNR13 RIB3 SNA2 RBA50 MET18 TAO3 ICE2 UTP25 YIL054W YIL055C NEO1 GVP36 PKP1 YIL025C IRR1 CFD1 BET1 DSN1 DAL81 DLD3 RAD23 SNR14 AFG3
YER034W EDC2 GPP2 TDA2 VTC1 PTC2 TRP2 LSM4 GLO3 YCK3 DSE1 SNR4 YER158W-A PAB1 YFL063W RGD2 EMP47 ACT1 RUF21 RPO41 SMX2 UBP6 IGD1 CDC14 SUP6
HXK2 SHE10 SAP4 VRG4 MET13 GPG1 NAB2 PUS2 MRH4 SDS23 VIR1 PNC1 GSC2 YGR050C YGR054W RSC1 VOA1 MEP1 YGR121W-A THI4 SUF4 YGR146C-A YGR161C-C YGR161C-D YNCG0037W
ERG1 YGR176W QCR9 TYS1 TFG1 CRH1 YNCG0042C YCH1 ADE3 PET54 snR7-L snR7-S PHB2 NAS6 YGR240C-A GCN5 HUA1 YGR269W YGR270C-A YTA7 SBP1 OCA5 RIM101 RIM4 SHU1
STE20 HSE1 TIM10 YNCH0003C YHR007C-A RPN1 SRB2 NCP1 FSH1 YHR050W-A COX6 GIC1 SSZ1 YHR070C-A NMD2 YHR078W LRP1 BZZ1 DMA1 COX23 RPC10 YAP1801 PRP8 YHR165W-A AIM46
NBL1 ECM25 YJL202C KRE9 SWI3 HSP150 SNA3 YJL152W INO1 DPI8 CCT7 NET1 ICS3 YJL077W-A UTP18 COA3 MRPL8 MHP1 CCT3 YJL015C CYC1 TMH11 EMC2 BIR1 FIP1
RPL43B SOD1 ADO1 TDA4 ENT3 RSF2 YJR128W SNR3 YJR146W HMS2 YKL225W TRP3 SNR64 MIA40 YKT6 CNB1 MTR2 LTV1 RPC25 ABF1 RAD27 YKL106C-A AAT1 YJU3 DHR2
FBA1 MDM35 DEF1 TFA1 CDC16 CAP1 AUR1 BYE1 MIC60 SET3 GMH1 KAE1 YNCK0018C PLN1 YKR047W RPS21A TIF1 BET3 MET1 SIS2 YKR073C AYT1 RNP1 IRC19 RIX7
SOF1 IZH3 SNF7 AAT2 SPT8 ERG3 REX2 FRS1 IOC2 KIN2 CLF1 IDP2 EMG1 HCR1 UTP13 YLR222C-A CDC42 YNCL0033C YLR257W HSP60 RPS28B YLR279W YLR280C RSO55 SEC72
CDC3 NKP2 SNR57 KAP95 YLR364C-A YLR366W ARC18 ROM2 VID22 STP3 BDF1 YLR400W DUS3 YLR402W GAG1 LSM3 MRPL4 RIF2 YML100W-A CUE4 YML101C-A ATP18 TDA9 YMD8 UBX2
YMR030W-A ARP9 AEP1 CTF18 SEC14 ADH3 POM152 RNA1 TAF9 LCB1 VNX1 KRE1 RFA2 EMW1 SEC21 PIK1 GIS2 SLA2 SUI1 SSB2 UBP10 NPR1 PGA2 DMA2 RPC19
YNL114C INP52 MKT1 SNN1 LAT1 MTQ1 YDJ1 ARP5 YIP3 NCE103 IDH1 HRB1 MRP7 TIM23 RSM19 DBP6 TRM112 NOG2 AIF1 YOL166W-A TRM13 MDH2 MSN1 SHR5 PKH2
MDM20 BRX1 HST1 SPE2 SNR81 SMC5 SNR50 LAG2 MIM1 YNCO0008W HSP10 STI1 DFG16 NOB1 SGT1 RPL3 BUD21 NUP1 KTR1 LEU9 ARP8 LSC1 PNO1 YOR146W MDM32
PUP1 PET123 RPS28A GLN4 TOA1 SLK19 YOR203W DED1 RET1 PTP2 NPT1 RPB10 SAS5 RPB8 YOR225W DFR1 RPN8 GPN2 YOR268C FAA1 LDB19 YOR343W-A YOR343W-B PUT4 SNX3
HAP5 YPL250W-A CDC60 PRM4 NOP53 ISU1 TAF14 CAR1 YPL062W MNN9 EGD1 IRC15 RRP12 MRPS16 MRA1 THP3 MCM16 NHP6A YPR053C SMK1 YPR064W FHL1 RPC40 DBF20 ANT1
SCD6 RRP9 ASN1 SNR45 YPR148C RHO1 GDB1
